Scleredema
Homo sapiens, Enrichr library Rare Diseases AutoRIF ARCHS4 Predictions

Set type: genes associated with a disease
Resource: https://amp.pharm.mssm.edu/geneshot/

Genes (200):
ABCD1 ACP5 ACSL1 ADAM8 ADGRE2 ADORA2A AMPD3 AP5B1 APOBR APOC1 AQP9 ARAP1 ARHGEF2 ARRB2 ASGR2 BCL3 C1QA C1QC C2 C3AR1 C5AR1 CAPG CCR1 CCR5 CCRL2
CD14 CD163 CD274 CD4 CD40 CD68 CEBPB CHST15 CREG1 CSF1R CTSB CTSD CTSH CTSS CTSZ CXCL16 CXCL3 CYBA CYP27A1 CYTH4 DHX58 EFHD2 EHBP1L1 EHD1 ELF4
ELL EMILIN2 EPOP FCGRT FERMT3 FGR FLVCR2 FMNL1 FTH1 FTL FURIN GAA GM2A GMIP GNAI2 GPR84 GPSM3 GRAMD1A GRINA GRN GSTO1 HCK HCLS1 HEXB HK3
HLA-A ICAM1 IER3 IFI30 IFNGR2 IL10RA IL13RA1 IL1RN IRAK2 IRF5 ISY1-RAB43 ITGAX KCNN4 LACTB LAMP1 LAP3 LAPTM5 LGALS9 LILRA6 LILRB1 LILRB2 LILRB3 LILRB4 LITAF LRRC25
LSP1 LYN MAN2B1 MAP2K3 MAPKAPK2 MGAT1 MMP19 MMP9 MOB3C MYD88 MYO9B NADK NCF1 NCF1B NCF1C NCF2 NCF4 NFAM1 NFKB1 NFKB2 NFKBIE NINJ1 NOD2 NPC2 NPL
NR1H3 OGFR OSCAR PARP12 PFKFB3 PIK3AP1 PIK3R5 PILRA PIM3 PLAUR PLEKHO1 PLEKHO2 PPIF PPM1M PPP1R18 PRKCD PSAP PTPN1 RAB20 RAB35 RAB5C RAB7B RELB RHOG RIN3
RNF19B RPS6KA1 S100A11 SBNO2 SH3BP1 SIGLEC1 SIGLEC9 SIRPA SLAMF7 SLC15A3 SLC2A6 SLC43A2 SLC43A3 SLC7A7 SPHK1 SPI1 SQOR SRC STAT5A STK40 STX11 STXBP2 TAP1 TBXAS1 TCIRG1
TGFB1 THEMIS2 TICAM1 TLR2 TLR8 TMBIM1 TMEM127 TNFAIP2 TNFRSF14 TNFRSF1A TNFRSF1B TNFSF13 TNIP1 TOM1 TRAF1 TRIM25 TRIP10 TWF2 TYMP TYROBP UNC93B1 VASP VSIR WAS ZC3H12A
